# Tall stature-long halluces-multiple extra-epiphyses syndrome

Organism: Homo sapiens
Source: Orphanet rare diseases and associated genes

Tall stature-scoliosis-macrodactyly of the great toes syndrome is a rare, genetic, overgrowth or tall stature syndrome with skeletal involvement characterized by early and proportional overgrowth, osteopenia, lumbar scoliosis, arachnodactyly of the hands and feet, macrodactyly of the hallux, coxa valga with epiphyseal dysplasia of the femoral capital epiphyses and susceptibility to slipped capital femoral epiphysis.

Associated genes (2):
- NPR3 (natriuretic peptide receptor 3): disease-causing germline mutation(s), PMID:30032985
- NPR2 (natriuretic peptide receptor 2): disease-causing germline mutation(s) (gain of function), PMID:22870295

Identifier: ORPHA:329191
Parent terms: is a Overgrowth or tall stature syndrome with skeletal involvement; is a Dysostosis with predominant vertebral and costal involvement
